Gene set: Jensen syndrome
Species: Homo sapiens
Database: Enrichr library Rare Diseases AutoRIF Gene Lists
Set type: genes associated with a disease
Resource: https://amp.pharm.mssm.edu/geneshot/

Genes (126):
ACADL ACE AFP APOB APOE APP AQP5 ATP7A ATRX AVP BAD BCR BLM BRAF BRCA1 BRCA2 C2 C3 CAD CBS CCK CCR5 CD14 CD19 CD27
CD28 CD34 CD4 CDKN2A CETP CGA CHGA CHI3L1 COIL COL5A1 COL5A2 CRP CTRL CXCR4 DPP4 ECHS1 EGF EGFR FAS FBN1 FH FKBP5 FLCN FMR1 GAL
GAN GATA1 GPI HAL HBA1 HMOX1 HP IDH1 IGF1R IL17C IL6 IL7R ITCH KCNE1 KCNE2 KCNH2 KCNJ2 KCNQ1 KDM5C LARS1 LCN2 LDLR MARCO MECP2 MEN1
MLH1 MOS MPG MSC MSH2 MSH6 MTOR NAV1 NES NODAL NPS NUMB OFD1 PALM PAX6 PGC PIP PML PMS2 POLI POLK POMC PRKN PTH PTS
RAN RHO RPGRIP1 RPGRIP1L RYR2 SARS1 SCN5A SCT SELL SHBG SP1 SP3 SRY SSB TERT TG TGFB1 TNF TP53 TSC1 TSC2 TTPA UBC USH1C USH2A
WRN
